cardia cancer
Homo sapiens, Rat Genome Database disease ontology annotations

A cancer located in the gastric cardia.

Identifier: DOID:10548
Synonyms: Ca cardia - stomach; malignant neoplasm of cardia of stomach
Parent terms: is a stomach cancer
Child terms with annotated genes: gastric cardia carcinoma (2)
Evidence codes: IAGP association of genotype and phenotype

Shown not to apply (1):
- MTHFR (methylenetetrahydrofolate reductase): no association, IAGP PMID:24615072

Further genes annotated to more specific terms (2):
- ALB (albumin)
- XRCC1 (X-ray repair cross complementing 1)
